RNA polymerase core enzyme binding
Pseudomonas aeruginosa PAO1, Gene Ontology annotations

Binding to an RNA polymerase core enzyme, containing a specific subunit composition defined as the core enzyme.

Identifier: GO:0043175
Parent terms: is a RNA polymerase binding
Child terms with annotated genes: bacterial-type RNA polymerase core enzyme binding (1)
Aspect: molecular function
Evidence codes: IBA biological aspect of ancestor

Genes annotated directly (1):
- mfd (transcription-repair coupling factor): enables, IBA

Further genes annotated to more specific terms (1):
rpoZ
